# Glut1 Deficiency Syndrome

Organism: Homo sapiens
Source: DisGeNET, all sources
Class: Disease or Syndrome

Score 0.3 or more (1):
- SLC2A1 (solute carrier family 2 member 1)

Score below 0.1, mostly text-mined (9):
- BAD (BCL2 associated agonist of cell death)
- STOM (stomatin)
- LCT (lactase)
- LEP (leptin)
- LRP2 (LDL receptor related protein 2)
- OMG (oligodendrocyte myelin glycoprotein)
- PURA (purine rich element binding protein A)
- SLC2A2 (solute carrier family 2 member 2)
- MCF2L (MCF.2 cell line derived transforming sequence like)

UMLS: C1847501
